Transcription factor: ZNF765 (zinc finger protein 765)
Species: Homo sapiens
Database: ChEA3 tissue library, retina
Content: genes co-expressed with the factor in samples of this tissue

Co-expressed genes (300):
ZNF225, ZNF814, RSPRY1, ZNF430, C15orf40, ZDHHC15, ZNF426, GOLGA2P5, ZNF224, ZNF100, GSDMB, ZNF347, ZNF200, HEMK2, KRABD5, ZNF788P, ZNF114, TPM3P9, TCEANC2, ZNF813, PDE1B, LRRC37A9P, ANGPT4, ZNF493, WFDC12,
ZNF333, FMO5, LINC02210, FUT1, ZNF26, ARL10, RP11-271K11.5, MTCO3P39, ZNF850, ZNF774, ALG9, ZNF85, GK5, PPHLN1, PRDM7, TPRXL, AC024560.3, SSX3, DYTN, ZNF562, SERTAD4BP, RP11-1003J3.1, PTGES3L, ZNF546, MZB1,
RP11-342M3.2, RAD51D, TMEM45A, LALBA, ATP5PDP1, DEFB116, ZNF37BP, KEL, BLOC1S6, SLC27A5, RP11-52B19.10, ZNF480, CRYBB2P1, MTATP6P17, ZNF286B, AR, MTCO1P11, ZC3H8, MTND1P20, C2orf92, ZNF101, NEDD4, FGF13, CLEC2D, PGLYRP4,
UMOD, MTND4P8, GOLGA8R, OR4D9, GATAD1, ADGRF5P1, IGHV3-16, MTND5P35, ZNF19, AKNAD1, TMCO5B, CHIAP2, RBMY2FP, TVP23A, EIF4BP4, MIPOL1, WDR95P, BP-2171C21.2, CSN2, ZNF766, SPATA31D4, RP11-638I8.1, PEX26, DNAH8, CYP2B7P,
RBMY2BP, MTND2P12, RP11-47I22.4, OR10J9P, ZKSCAN3, MOBP, OR9I3P, RP11-646I6.3, POLR1HASP, TTC34, MTND4P22, GFI1B, CEP43, CLEC9A, LINC00680, PAK1, GSTA12P, ZNF519P3, MTND5P27, OR4N2, RP11-846F4.6, TMCO5A, DZANK1, MTND5P24, PLA2G2D,
PRAMEF1, ZNF429, EFCAB12, PATE2, THAP12P9, FAM241A, KIR2DL3, MTCO3P4, ADGRF2P, MTND5P9, ZNF471, OR5AR1, SPATA31D2P, TAMM41, LHFPL7, KLF8, CTC-459F4.7, PAXIP1, RPS4XP5, C8orf34, HEMK1, MTND1P15, KATNAL2, OR2T27, ZSCAN30,
ZNF674, RPS20P1, ZNF780A, SPTA1, AC008072.1, RP11-1217F2.20, RP11-749H20.3, CD1E, CMC2, SRD5A1, MAGEA10, BNIP5, BMS1P8, MTND5P16, FRG2JP, CYB5R5, OR7E99P, IGHVII-51-2, SCN10A, ADCY10, KRTAP26-1, RDH16, OR10N1P, OR11G1P, MTCO1P51,
FCRL3, MTND2P4, HNRNPCP9, ZNF726, OR2Z1, KCNV1, RP11-508N22.9, ZNF829, ZNF383, RP11-249L12.1, TTC6, RP11-287F9.1, CEP89, ZNF557, NOX5, FIRRM, SH2D4B, CFAP107, FRG2FP, NPAP1P6, CSPG4P12, CH17-164J11.1, CECR7, OFD1P12Y, ARHGAP15,
RP11-226E21.4, TPCN2, AC007875.2, BCORP1, ZNHIT3, SPATA31D5P, ZNF506, BMS1P17, SPATA6L, MTCO2P31, NPSR1, RBMY1B, AC009237.4, ADGRF1, RP11-167N24.3, OR2T3, TNIP3, GABPB2, HINFP, TAAR4P, OR52Z1, AP005901.1, CR1L, OR4C45, MTND5P3,
ODF2L, BTN1A1, TSPY3, SSX2, RPAP2, GADL1, CA5A, FSD2, TPTE2P6, HTN1, OR1L1, LTO1, TRPM8, RP11-18B16.1, ABCA9, TBC1D8B, MTCO3P24, RPL7L1P10, SLC18A1, SFT2D2, RP11-814E24.1, CTD-2542C24.2, XCR1, MAB21L4, KIAA2012,
EPPIN, MTND1P28, AP000949.1, HLA-DQB2, RP11-128B16.5, OR4A18P, AC010091.1, ZNF442, RAC1P8, CYP4A11, USP17L16P, CEACAM8, HMGB4, CCDC30, FOXD4L5, AC099799.1, CCL4, PGBD4, AKR1B15, RP11-1037D22.1, H2ACP1, RBMY2OP, RP11-321E2.12, NKAPP1, MTCO3P10,
ZBTB8B, DIPK2B, RNASE13, MTCO1P44, KRTAP3-4P, FRK, ZNF445, PLEKHM1P1, KCNK10, POM121L2, HTN3, RP11-12D24.6, SPN, MUC17, MOSPD2, PACRGL, MROH2B, EPS15P1, FAM197Y4, ERVFRD-3, MS4A18, BPY2, BPY2B, BPY2C, HTRA4
